# positive regulation of protein localization to membrane (GO:1905477)

Organism: Mus musculus
Source: miEAA, GO Annotations indirect mature

microRNAs (12):
mmu-miR-683 mmu-miR-3086-3p mmu-miR-425-5p mmu-miR-714 mmu-miR-324-3p mmu-miR-1955-3p mmu-miR-223-3p mmu-miR-3473c mmu-miR-743b-3p mmu-miR-370-3p mmu-miR-3074-1-3p mmu-miR-743a-3p
